regulation of phosphatidylcholine metabolic process
Homo sapiens, Gene Ontology annotations

Any process that modulates the frequency, rate or extent of phosphatidylcholine metabolic process.

Identifier: GO:0150172
Parent terms: is a regulation of phospholipid metabolic process
Regulates: regulates phosphatidylcholine metabolic process
Child terms with annotated genes: regulation of phosphatidylcholine catabolic process (3); regulation of phosphatidylcholine biosynthetic process (3)
Aspect: biological process
Evidence codes: IEA electronic annotation; IMP mutant phenotype; ISS sequence or structural similarity

Genes annotated directly (2):
- ABCA3 (ATP binding cassette subfamily A member 3): involved in, IMP PMID:25817392; IMP PMID:31473345
- MFSD2A (MFSD2 lysolipid transporter A, lysophospholipid): acts upstream of, IMP PMID:26005868; ISS (happens during neonate stage; part of brain development; occurs in endothelial blood brain barrier) | involved in, IEA

Further genes annotated to more specific terms (6):
RAB38, APOC1, ACSL3, CAPN2, LDLR, SCARB1
